Relations of Homo sapiens WASHC4 in curated interaction databases, through Pathway Commons

WASHC4 interacts with AATK (IntAct/BioGRID) [PMID 35384245]; ANKFY1 (BioGRID) [PMID 22863883]; ANKRD27 (IntAct) [PMID 20923837]; AP3B1 (BioGRID) [PMID 35831314]; ARHGEF1 (BioGRID) [PMID 35831314]; ARHGEF2 (BioGRID) [PMID 35831314]; ARID4B (BioGRID) [PMID 35831314]; ATG16L1 (BioGRID) [PMID 37689310]; BAG2 (BioGRID) [PMID 33961781]; BCAP31 (BioGRID) [PMID 31588230]; BLOC1S6 (BioGRID) [PMID 35831314]; CAPZA1 (BioGRID) [PMID 33961781, 35831314]; CAPZA2 (IntAct/BioGRID) [PMID 26186194, 28514442, 33961781]; CAPZB (BioGRID) [PMID 33961781, 35271311, 35831314]; CCDC93 (BioGRID) [PMID 35271311]; CD2AP (BioGRID) [PMID 22863883]; CEP128 (IntAct/BioGRID) [PMID 26638075]; CLTC (BioGRID) [PMID 35831314]; CSNK2A1 (BioGRID) [PMID 26344197]; CUL4A (BioGRID) [PMID 32235678]; DGCR2 (BioGRID) [PMID 33961781]; DNAJA1 (BioGRID) [PMID 35831314]; DNAJC13 (BioGRID) [PMID 35271311]; DOCK7 (BioGRID) [PMID 35831314]; DSCAM (IntAct) [PMID 35914814].
WASHC4 interacts with EBAG9 (BioGRID) [PMID 34079125]; EEF1AKMT3 (BioGRID) [PMID 33961781]; EEF1D (BioGRID) [PMID 33961781]; EIF3M (BioGRID) [PMID 35831314]; ELP2 (BioGRID) [PMID 22863883]; FBXW5 (BioGRID) [PMID 33961781]; FGFR1 (IntAct/BioGRID) [PMID 35384245]; FKBP15 (BioGRID) [PMID 20376207, 35831314]; GPR17 (BioGRID) [PMID 33961781]; GPR182 (BioGRID) [PMID 33961781]; GTF2F1 (BioGRID) [PMID 35831314]; HEXIM1 (BioGRID) [PMID 29845934]; HORMAD2 (BioGRID) [PMID 33961781]; IFITM1 (BioGRID) [PMID 34709727]; IFITM3 (BioGRID) [PMID 34709727]; IFT70B (BioGRID) [PMID 35831314]; KPNB1 (BioGRID) [PMID 35831314]; LAMB1 (BioGRID) [PMID 22863883]; LAMP2 (BioGRID) [PMID 34079125]; LAMP3 (BioGRID) [PMID 34079125]; LDLRAD4 (IntAct/BioGRID) [PMID 28514442, 33961781]; MEN1 (BioGRID) [PMID 35850772]; MSN (BioGRID) [PMID 35271311]; MTNR1A (IntAct/BioGRID) [PMID 26514267]; MYC (BioGRID) [PMID 29467282].
WASHC4 interacts with NAP1L1 (BioGRID) [PMID 35831314]; NCL (BioGRID) [PMID 35831314]; NEDD4 (BioGRID) [PMID 35831314]; NTRK1 (BioGRID) [PMID 25921289]; NTRK3 (IntAct/BioGRID) [PMID 35384245]; NUP50 (BioGRID) [PMID 22863883]; PER2 (BioGRID) [PMID 33961781]; PLEKHA4 (BioGRID) [PMID 31091453]; PRKN (BioGRID) [PMID 35256949]; PSMD14 (BioGRID) [PMID 30745168]; RAB7A (BioGRID) [PMID 34432599]; RAB9A (IntAct/BioGRID) [PMID 29568061]; RECQL4 (BioGRID) [PMID 29229926]; RNF4 (BioGRID) [PMID 29180619]; ROCK1 (BioGRID) [PMID 22863883]; RPA1 (BioGRID) [PMID 24332808]; RPA2 (BioGRID) [PMID 24332808]; RPA3 (BioGRID) [PMID 24332808]; RPS6KA1 (BioGRID) [PMID 36736316]; RPS6KA3 (BioGRID) [PMID 36736316]; RPS6KA4 (BioGRID) [PMID 36736316]; RTN4 (BioGRID) [PMID 26344197]; SEC22B (IntAct/BioGRID) [PMID 28514442, 33961781]; SETDB1 (BioGRID) [PMID 35831314]; SIN3A (BioGRID) [PMID 35831314].
WASHC4 interacts with SMAD2 (BIND/IntAct/BioGRID) [PMID 15231748]; SNRNP200 (BioGRID) [PMID 22863883]; SNX27 (BioGRID) [PMID 34315543]; SOHLH1 (BioGRID) [PMID 33961781]; TCEANC2 (IntAct/BioGRID) [PMID 28514442, 33961781]; TGOLN2 (IntAct/BioGRID) [PMID 29568061]; TRIM28 (BioGRID) [PMID 29955894]; TRIM67 (BioGRID) [PMID 36215168]; TWF1 (IntAct) [PMID 20360068]; U2SURP (BioGRID) [PMID 35831314]; USP34 (BioGRID) [PMID 22863883]; VIRMA (BioGRID) [PMID 29507755]; VPS26A (IntAct/BioGRID) [PMID 26496610]; VPS26B (IntAct/BioGRID) [PMID 26496610]; VPS29 (BioGRID) [PMID 35271311]; VPS35 (IntAct/BioGRID) [PMID 24980502, 35271311]; WASH3P (BioGRID) [PMID 33961781]; WASHC1 (BioGRID) [PMID 20923837, 22939629]; WASHC2A (BioGRID) [PMID 22939629, 33961781, 35831314]; WASHC2C (BioGRID) [PMID 20923837, 22939629, 35831314]; WASHC3 (IntAct/BioGRID) [PMID 22939629, 28514442, 33961781, 35831314]; WASHC5 (IntAct/BioGRID) [PMID 20923837, 22863883, 22939629, 28514442, 35831314]; WDHD1 (BioGRID) [PMID 22863883]; XPO1 (BioGRID) [PMID 26673895]; ZRANB1 (BioGRID) [PMID 35944360].
WASHC4 is in a complex with AP3B1 (CORUM) [PMID 23676666]; ARHGEF1 (CORUM) [PMID 23676666]; ARHGEF2 (CORUM) [PMID 23676666]; CAPZA1 (CORUM) [PMID 20498093, 23676666]; CAPZB (CORUM) [PMID 20498093, 23676666]; CLTC (CORUM) [PMID 23676666]; DNM2 (CORUM) [PMID 23676666]; DOCK7 (CORUM) [PMID 23676666]; FKBP15 (CORUM) [PMID 23676666]; NEDD4 (CORUM) [PMID 23676666]; PI4K2A (CORUM) [PMID 23676666]; WASH2P (IntAct) [PMID 14681455, 18159949, 23721880]; WASH3P (IntAct) [PMID 14681455, 18159949, 23721880]; WASH4P (IntAct) [PMID 14681455, 18159949, 23721880]; WASH6P (IntAct) [PMID 14681455, 18159949, 23721880]; WASHC1 (IntAct/CORUM) [PMID 14681455, 18159949, 20498093, 23721880]; WASHC2A (IntAct/CORUM) [PMID 14681455, 18159949, 23676666, 23721880]; WASHC2C (IntAct/CORUM) [PMID 14681455, 18159949, 20498093, 23721880]; WASHC3 (IntAct/CORUM) [PMID 14681455, 18159949, 20498093, 23721880]; WASHC5 (IntAct/CORUM) [PMID 14681455, 18159949, 20498093, 23676666, 23721880].